Organism: Homo sapiens
Source: RegNetwork

Targets (21):
- CIRSR (corepressor of RBPJ and splicing regulator)
- CREBBP (CREB binding lysine acetyltransferase)
- CTBP1 (C-terminal binding protein 1)
- CTBP2 (C-terminal binding protein 2)
- EP300 (EP300 lysine acetyltransferase)
- HDAC1 (histone deacetylase 1)
- HDAC2 (histone deacetylase 2)
- HES1 (hes family bHLH transcription factor 1)
- HES5 (hes family bHLH transcription factor 5)
- KAT2A (lysine acetyltransferase 2A)
- KAT2B (lysine acetyltransferase 2B)
- MAML1 (mastermind like transcriptional coactivator 1)
- MAML2 (mastermind like transcriptional coactivator 2)
- MAML3 (mastermind like transcriptional coactivator 3)
- NCOR2 (nuclear receptor corepressor 2)
- NOTCH1 (notch receptor 1)
- NOTCH2 (notch receptor 2)
- NOTCH3 (notch receptor 3)
- NOTCH4 (notch receptor 4)
- PTCRA (pre T cell antigen receptor alpha)
- SNW1 (SNW domain containing 1)

Regulator: RBPJL (recombination signal binding protein for immunoglobulin kappa J region like)
